# pleural empyema

Organism: Rattus norvegicus
Source: Rat Genome Database disease ontology annotations
Evidence codes: IDA direct assay; ISO sequence orthology

A soft tissue infectious disease that involves accumulation of pus in the pleural cavity as a result of infection within the lung (pneumonia) or a lung abscess spreading into the space. The symptoms include cough, fever, chest pain, sweating and shortness of breath.

Genes annotated directly (3):
- Plau (plasminogen activator, urokinase): ISO PMID:20304453
- Tnc (tenascin C): ISO PMID:10950882
- Trem1 (triggering receptor expressed on myeloid cells 1): treatment, IDA PMID:20819512

Identifier: DOID:3798
Synonyms: abscess of pleural cavity; abscess of thorax; chest empyema; empyema of pleura; empyema of pleura without fistula; empyema with fistula
Parent terms: is a pleural disease; is a Empyema; is a Respiratory Tract Infections
